GO term: nucleosome assembly
Species: Caenorhabditis elegans
Database: Gene Ontology annotations
Description: The aggregation, arrangement and bonding together of a nucleosome, the beadlike structural units of eukaryotic chromatin composed of histones and DNA.
Identifier: GO:0006334
Synonyms: nucleosome modeling
Parent terms: is a nucleosome organization; is a protein-DNA complex assembly; part of chromatin organization
Aspect: biological process
Evidence codes: IBA biological aspect of ancestor; IEA electronic annotation; NAS non-traceable author statement

Genes annotated directly (4):
- nap-1 (Nucleosome assembly protein 1-like 1): involved in, IEA; IBA
- spt-16 (FACT complex subunit spt-16): involved in, NAS PMID:30336114
- hmg-4 (FACT complex subunit SSRP1-A): involved in, NAS PMID:30336114
- hmg-3 (FACT complex subunit ssrp1-B): involved in, NAS PMID:30336114

Genes annotated directly: involved in, IEA (12):
hil-4, hil-5, hil-6, Y73B6A.1, hil-3, hil-8, asfl-1, unc-85, spr-2, hil-1, hil-2, his-24

Genes annotated directly: involved in, IBA (33):
his-17, his-6, his-67, his-14, his-64, chaf-2, his-13, his-25, his-60, his-59, his-45, his-38, his-1, his-40, his-37, his-56, his-27, his-55, his-2, his-46, his-18, his-63, his-32, his-31, his-10,
his-28, his-5, his-26, his-9, his-50, his-49, chaf-1, his-42

Complexes and other annotated entities (2):
- FACT complex hmg-3 variant: involved in, NAS PMID:30336114
- FACT complex hmg-4 variant: involved in, NAS PMID:30336114
